microRNA set: acetylcholine transport (GO:0015870)
Species: Homo sapiens
Database: miEAA, GO Annotations indirect mature

microRNAs (8):
- hsa-miR-6768-5p
- hsa-miR-4275
- hsa-miR-4687-5p
- hsa-miR-4672
- hsa-miR-3941
- hsa-miR-6856-3p
- hsa-miR-335-5p
- hsa-miR-466
